# carbohydrate derivative binding

Organism: Saccharomyces cerevisiae S288C
Source: Gene Ontology annotations
Aspect: molecular function
Further genes annotated only to more specific terms: 607
Evidence codes: IDA direct assay; IEA electronic annotation

Binding to a carbohydrate derivative.

Genes annotated directly (4):
- PGI1 (glucose-6-phosphate isomerase): enables, IEA
- YMR085W (uncharacterized protein): enables, IEA
- EMP47 (Emp47p): enables, IDA PMID:16439369
- GFA1 (glutamine--fructose-6-phosphate transaminase (isomerizing) GFA1): enables, IEA

Identifier: GO:0097367
Parent terms: is a binding
Child terms with annotated genes: nucleoside binding (3); chitin binding (2); ribonucleotide binding (601); fructose-6-phosphate binding (2); ADP-D-ribose binding (1)
